Organism: Mus musculus
Source: Alliance of Genome Resources disease annotations
Evidence codes: IEA electronic annotation

Associated genes (3):
- Apoe (apolipoprotein E): implicated via orthology, IEA based on APOE (Hsa)
- Il1rn (interleukin 1 receptor antagonist): implicated via orthology, IEA based on IL1RN (Hsa)
- Tlr4 (toll-like receptor 4): marker via orthology, IEA based on TLR4 (Hsa)

Disease: herpes simplex virus keratitis
A keratitis that has material basis in herpes simplex type infection.
Identifier: DOID:0080158
Synonyms: herpes simplex keratitides; Herpes Simplex Keratitis; Keratitis, Herpetic; ocular herpes simplex
Parent terms: is a keratitis; is a herpes simplex; is a Viral Eye Infections
